Organism: Escherichia coli K-12 MG1655
Source: iModulonDB, dataset precise1k
Method: independent component analysis of an RNA expression compendium
Expression variance explained: 0.11%

Member genes:
- hydN (b2713): putative electron transport protein HydN [Energy production and conversion]
- hycF (b2720): formate hydrogenlyase subunit HycF [Energy production and conversion]
- hycE (b2721): formate hydrogenlyase subunit HycE [Energy production and conversion]
- hycD (b2722): formate hydrogenlyase subunit HycD [Energy production and conversion]
- hycC (b2723): formate hydrogenlyase subunit HycC [Energy production and conversion]
- hycB (b2724): formate hydrogenlyase subunit HycB [Energy production and conversion]
- hycA (b2725): regulator of the transcriptional regulator FhlA [Transcription]

iModulon: FHL iModulon
Regulator: RpoN and NsrR and ModE and IHF and FhlA
Function: Formate hydrogenlyase: hydrogen production during glucose fermentation via formate oxidation/proton reduction
Category: Uncharacterized
Overlap with the known regulon: precision 86%, recall 67%
